Organism: Homo sapiens
Source: Rat Genome Database disease ontology annotations
Evidence codes: IAGP association of genotype and phenotype

Genes annotated directly (1):
- TUBB6 (tubulin beta 6 class V): IAGP from ClinVar; IAGP from OMIM; IAGP from ClinVar PMID:25741868

Disease: congenital facial palsy with ptosis and velopharyngeal dysfunction
A syndrome characterized by variable congenital nonprogressive bilateral facial palsy, velopharyngeal dysfunction, and ptosis, without limitation of ocular abduction, limb abnormalities, or impaired cognition that has material basis in heterozygous mutation in the TUBB6 gene on chromosome 18p11.
Identifier: DOID:0070743
Synonyms: FPVEPD; TUBB6-related condition
Parent terms: is a autosomal dominant disease; is a facial paralysis; is a syndrome
